Organism: Caenorhabditis elegans
Source: Gene Ontology annotations
Aspect: cellular component
Evidence codes: IBA biological aspect of ancestor; IDA direct assay; NAS non-traceable author statement

Genes annotated directly (7):
- pph-5: part of, NAS PMID:20880838
- cdc-37 (Hsp90 chaperone protein kinase-targeting subunit;putative Hsp90 co-chaperone cdc37): part of, NAS PMID:20880838
- fem-2 (Protein phosphatase fem-2): part of, IDA PMID:23760267
- fem-3 (Sex-determination protein fem-3): part of, IDA PMID:23760267
- fem-1 (Sex-determining protein fem-1): part of, IDA PMID:23760267
- hsp-90 (Heat shock protein 90): part of, NAS PMID:20880838
- F46C5.6: part of, IBA

Further genes annotated to more specific terms (21):
CC8.2, cmd-1, cnb-1, cnep-1, F43B10.1, F47B8.3, H18N23.2, let-92, nepr-1, paa-1, ppfr-2, pptr-1, pptr-2, rsa-1, rsa-2, smk-1, spd-5, sur-6, T22D1.5, tax-6, Y71H2AM.20

GO term: protein serine/threonine phosphatase complex
A complex, normally consisting of a catalytic and a regulatory subunit, which catalyzes the removal of a phosphate group from a serine or threonine residue of a protein.
Identifier: GO:0008287
Parent terms: is a phosphatase complex
Child terms with annotated genes: protein phosphatase type 2A complex (12); protein phosphatase type 1 complex (2); calcineurin complex (3); protein phosphatase 4 complex (2); Nem1-Spo7 phosphatase complex (2)
